Organism: Homo sapiens
Source: HGNC gene groups

Members (3):
- AIMP1
- AIMP2
- EEF1E1 (eukaryotic translation elongation factor 1 epsilon 1)

Gene group: Aminoacyl tRNA synthetase complex interacting multifunctional proteins (AIMP)
References: PMID:16125937.
Identifier: HGNC group 2116
